# regulation of modification of postsynaptic structure (GO:0099159)

Organism: Rattus norvegicus
Source: miEAA, GO Annotations indirect mature

microRNAs (2):
- rno-miR-141-3p
- rno-miR-133a-5p
